Organism: Saccharomyces cerevisiae S288C
Source: Gene Ontology annotations
Aspect: molecular function
Evidence codes: EXP inferred from experiment; IBA biological aspect of ancestor; IDA direct assay; IEA electronic annotation; IMP mutant phenotype

Genes annotated directly (5):
- PLB1 (lysophospholipase): enables, IBA; IEA
- LPL1 (putative hydrolase): enables, EXP PMID:25014274; IEA
- TGL4 (triacylglycerol lipase): enables, IDA PMID:20332534; IMP PMID:20332534; IEA
- PLB2 (lysophospholipase): enables, IBA; IEA
- CLD1 (carboxylic ester hydrolase): enables, IDA PMID:19244244; IMP PMID:19244244; IBA

Genes annotated directly: enables, IBA (4):
- PLB3 (lysophospholipase)
- SPO1 (putative carboxylic ester hydrolase)
- ECM18 (alpha/beta hydrolase family protein)
- ICT1 (lysophosphatidic acid acyltransferase ICT1)

GO term: A2-type glycerophospholipase activity
A glycerophospholipase activity that cleaves the fatty acid attached to the sn-2 position of the glycerol group of a glycerophospholipid. Substrates include phosphatidylcholine, phosphatidylethanolamine, choline plasmalogen and phosphatides.
Identifier: GO:0004623
Synonyms: phospholipase A2 activity
Parent terms: is a glycerophospholipase activity; is a carboxylic ester hydrolase activity
